Phenotype: increased susceptibility to fungal infection
Species: Caenorhabditis elegans
Database: WormBase phenotype annotations
Description: Animals are more prone to infection from fungal pathogens compared to control animals.
Identifier: WBPhenotype:0002354
Parent terms: is a pathogen susceptibility increased

Genes whose perturbation gives this phenotype (5):
- bus-12 (uncharacterized protein): (allele) WBPaper00045395
- bus-17 (Hexosyltransferase): (allele) WBPaper00045395
- bus-2 (Hexosyltransferase): (allele) WBPaper00045395
- bus-4 (N-acetylgalactosaminide beta-1,3-galactosyltransferase): (allele) WBPaper00045395
- dcar-1 (G-protein coupled receptors family 1 profile domain-containing protein): (allele) WBPaper00045575
